Organism: Homo sapiens
Source: Enrichr library BioPlex 2017
Set type: proteins that physically interact with the named protein or belong to its complex
Resource: http://bioplex.hms.harvard.edu/

Genes (14):
AAR2, APEX1, CD2BP2, CUL3, EIF1AY, HMGN2, HSPA8, INA, ITM2A, PACRG, PAPLN, SLC6A15, STEEP1, TPP2

Gene list: KLHL36
